# absent olfactory epithelium

Organism: Mus musculus
Source: Mouse Genome Informatics, Mammalian Phenotype annotations of single-gene genotypes

absence of the epithelial cells that line the interior of the nose

Genes whose perturbation gives this phenotype (2):
- Dlx5 (distal-less homeobox 5): Dlx5<tm1Jlr>/Dlx5<tm1Jlr> PMID:12533617
- Six1 (sine oculis-related homeobox 1): Six1<tm1Kwk>/Six1<tm1Kwk> PMID:14695375

Identifier: MP:0014155
Synonyms: absent nasal epithelium
Parent terms: is a abnormal olfactory epithelium morphology
